Organism: Rattus norvegicus
Source: Reactome, Enrichment Map gene sets
Note: members projected from human orthologs

Genes (76):
Actr1a, Akap9, Alms1, Ccp110, Cdk1, Cdk5rap2, Cep131, Cep135, Cep152, Cep164, Cep192, Cep250, Cep290, Cep41, Cep43, Cep57, Cep63, Cep70, Cep72, Cep76, Cep78, Cetn2, Ckap5, Clasp1, Cpap,
Csnk1d, Csnk1e, Dctn1, Dctn2, Dctn3l1, Dync1h1, Dync1i2, Dynll1, Haus1, Haus4, Haus5, Haus6, Haus7, Haus8, Hsp90aa1, Mapre1, Mzt1, Mzt2, Nde1, Nedd1, Nek2l1, Ninl, Nme7, Numa1, Odf2,
Ofd1, Pafah1b1, Pcm1, Pcnt, Plk1, Plk4, Ppp2r1a, Prkaca, Prkar2b, Sdccag8, Sfi1, Ssna1, Tuba1a, Tuba4a, Tubb4a, Tubb4b, Tubb5, Tubg1, Tubg2, Tubgcp2, Tubgcp3, Tubgcp4, Tubgcp5, Tubgcp6, Ywhae,
Ywhag

Pathway: Recruitment of NuMA to mitotic centrosomes
Identifier: R-RNO-380320.1
